Disease: developmental and epileptic encephalopathy 32
Species: Homo sapiens
Database: Rat Genome Database disease ontology annotations
Description: A developmental and epileptic encephalopathy characterized by seizure onset between 5 and 17 months of age resulting in residual neurologic deficits; in some patients seizures may remit or respond to drug treatment, and that has material basis in heterozygous mutation in the KCNA2 gene on chromosome 1p13.
Identifier: DOID:0080416
Synonyms: DEE32; early infantile epileptic encephalopathy 32; EIEE32; KCNA2-related condition; KCNA2-related disorder
Parent terms: is a early infantile epileptic encephalopathy; is a autosomal dominant disease; is a developmental and epileptic encephalopathy
Evidence codes: IAGP association of genotype and phenotype

Genes annotated directly (1):
- KCNA2 (potassium voltage-gated channel subfamily A member 2): IAGP from ClinVar; IAGP from OMIM; IAGP from ClinVar PMID:15694325; 14 more
